# protein/peptide distribution: abnormal (1-NM-PP1)

Organism: Saccharomyces cerevisiae S288C
Source: Saccharomyces Genome Database phenotype annotations

Genes whose perturbation gives this phenotype (2):
- CDC28 (cyclin-dependent serine/threonine-protein kinase CDC28): conditional, classical genetics PMID:19520826
- SCH9 (serine/threonine protein kinase SCH9): conditional, classical genetics, increased nuclear accumulation PMID:19684113

Parent terms: is a protein/peptide distribution: abnormal
